Organism: Rattus norvegicus
Source: Rat Genome Database disease ontology annotations
Evidence codes: ISO sequence orthology

Genes annotated directly (1):
- Rpl35 (ribosomal protein L35): ISO from OMIM; ISO from ClinVar PMID:28492532

Disease: Diamond-Blackfan anemia 19
A Diamond-Blackfan anemia that has material basis in heterozygous mutation in the RPL35 gene on chromosome 9q33.3.
Identifier: DOID:0111886
Synonyms: DBA19; RPL35-RELATED CONDITION; RPL35-related Diamond-Blackfan anemia
Parent terms: is a autosomal dominant disease; is a Diamond-Blackfan anemia
